microRNA set: snRNA transcription by RNA polymerase III (GO:0042796)
Species: Mus musculus
Database: miEAA, GO Annotations indirect mature

microRNAs (12):
- mmu-miR-1192
- mmu-miR-30a-5p
- mmu-miR-30b-5p
- mmu-miR-30c-5p
- mmu-miR-30d-5p
- mmu-miR-30e-5p
- mmu-miR-324-3p
- mmu-miR-340-5p
- mmu-miR-384-5p
- mmu-miR-466n-3p
- mmu-miR-495-3p
- mmu-miR-5101
